ZNF548 (zinc finger protein 548)
Homo sapiens, ChEA3 tissue library, heart

Content: genes co-expressed with the factor in samples of this tissue

Co-expressed genes (300):
KRIT1, MCPH1, USP8, MTO1, EPC1, ZNF17, ZNF549, LONP2, ZNF529, ZNF527, ERCC6L2, GPATCH2L, TTC21B, POLK, ATF2, INO80D, TMEM33, HYCC2, ZNF615, KAT6B, QTMAN, ZNF546, ZNF304, KRABD5, ACVR2A,
ZNF776, ZNF470, LMBR1, ZNF44, CENPC, CUL5, ZNF772, ELF2, ANGEL2, USP6NL, MRPL42, ZNF254, ZBTB1, MFAP3, ZNF141, MAP3K2, PUS7L, ZNF268, ZNF780A, ZBTB25, GPALPP1, ZNF788P, ZNF623, ATAD2B, MYO9A,
ZNF426, MKLN1, ZNF480, MLH3, ZNF595, RBM26, ZNF543, ZNF562, TULP4, DYRK2, CCNT2, ZNF12, ZBTB35, MTHFD2L, AEBP2, WDFY3, ZNF829, GIGYF2, NCBP3, BDP1, ANKRD26, ARFGEF1, CDKL5, ZNF805, OTULIN,
CEPT1, ZNF551, CDKAL1, MORC3, SLC25A16, TCEANC2, ZNF614, BIRC6, EPC2, FBXO25, TLK2, SMAD5, VPS54, ZFX, ZNF780B, EDRF1, NSUN3, PEX1, KBTBD2, PDE12, GPATCH2, STIM2, XIAP, ZNF644, ZNF283,
STK3, MCM9, FANCC, ZCCHC4, BTBD3, RP11-437B10.1, AGGF1, PIK3C3, ZNF519, TMED8, RUFY3, ZNF490, EFHC1, BMPR1A, SPTY2D1, SCYL3, SLC25A53, DYRK1A, NPHP3, CAPN7, METTL6, ZBTB44, CNTLN, PXMP4, LIN54,
SLC35A3, ICE2, GNB4, SUZ12, ZNF451, DDHD1, AP5M1, PHC3, RAB11FIP2, ZNF432, ZNF431, HELB, SON, FNIP1, ZNF790, SENP5, FAM227A, FBXW11, RAPGEF6, SPG11, APOL4, ZFYVE16, ALG9, STX17, AGO3,
PHLPP2, LATS1, KMT2E, ZKSCAN3, HEMK2, CEP43, SCAF11, NRIP1, CCDC88A, DLEU1, ZNF619, ZNF793, FAM149B1, ZNF721, LRRC57, MTPAP, ZNF37BP, CREB1, MDM4, MED17, SETX, CCT6A3P, BTBD7, AFG1L, SCAF8,
LRRC58, TLN2, ZNF430, CEP350, ZNF708, STAM2, THUMPD1, KIAA1143, MTMR9, TRPM7, MTERF1, NSD3, RBSN, FAM135A, ARMC8, GCFC2, YIPF6, GDAP2, LCORL, APC, ZMYM4, ZNF674, ZNF880, CACUL1, CCDC171,
SIAH1, EMSY, ZNF26, MIA3, ZNF552, GSTO2, CEP192, ZNF333, ZNF606, SNX13, GABPB1, ZNF33A, STXBP4, PDS5B, RLF, FAM13A, CDC40, ZNF507, DPY19L2P2, ZNF445, DDX6, NBAS, ZNF557, CNKSR3, PIK3R4,
ZNF140, DNAJC16, MAPK8, DTWD1, ZSCAN30, TADA2A, NEK1, SENP7, TPH2, SMAD2, RAPGEF2, DPY19L4, NAA35, CCND2, CSNK1A1, NCMAP, ANKFY1, KIAA2012, RASAL2, LCLAT1, ZNF91, SUDS3, NAB1, NR2C2, SIGLEC8,
ZNF587, BRAF, ARK2N, RBAK, HECTD1, USP3, ZNF701, PEX13, MTRFR, SLC12A6, DIS3L, RSBN1, PRDM2, MAN1A2, ZNF621, LARP1B, FBXO34, MARCHF6, PCDHB11, MBD5, TMEM106B, RP11-382A20.3, KCNB1, TMEM192, RBMS3,
EML1, GK5, SLK, SMC5, RAD50, ASXL2, PIK3CA, SLC16A10, KMT5B, AGFG1, DNAAF10, UBN2, ZNF37A, CAPS2, DET1, CCDC186, ZDHHC17, PDE10A, FAM151B, CECR7, MLLT10, UHRF2, ZNF518B, MBOAT1, CCDC30
